Experiment (factor, cell type, genome): GATA2 K562 HG19
Species: Homo sapiens
Database: ChEA3, ENCODE ChIP-seq library
Content: genes bound by the factor in one ENCODE ChIP-seq experiment

Putative targets (873):
FZR1, ESYT1, TRAF7, USP15, ZNF684, MOB1B, MAP1LC3B2, IMP3, CISH, MIR3664, MIR20A, NSUN6, PQBP1, LIPC, RPL10A, SMG7, DNM2, MIR1207, TSNAX-DISC1, CHCHD2, ART4, DDIT4, FOS, INKA1, H2BC15,
SLC25A51, OR52A1, EBLN3P, MIR19A, RNF208, KIR2DL3, PLIN5, TSLIG1, ATP2C1, ST3GAL5, CAPRIN2, CD59, SLC25A45, SCN9A, PLSCR2, PRCC, GNB1L, VAPA, CLDN5, GYPB, PTPRVP, YJU2, ZNF670, TMEM183BP, HMG20B,
DAB2, ACAD9, TRIM6, DARS2, TREML2, ZNF79, TLCD4-RWDD3, IQCH, TSPAN17, KRTAP10-6, HECTD3, FBLN2, MIR4289, FNBP1L, MBLAC2, ICAM5, BOP1, NEK2, CENPL, BHLHE40, MAGEB2, H4C3, TUBB1, ANTKMT, IER5,
PLXDC1, GRK6, ICAM2, DDX23, MIR648, SLC6A8, MAPK13, GAL3ST4, ENO1-AS1, USP3, LBR, NPPA-AS1, NEMF, INTS6L, MIR19B1, VAMP4, NAPEPLD, ATP6V0E1, PALB2, ZNF44, PICALM, RNU11, CAB39, MRM1, SEMA4C,
POLG, TBX3, ABCA7, TPRG1L, SULT2B1, PCMT1, TMEM161A, TMC6, PSPC1, RREB1, SLC25A21, NR1H3, SCAF11, ABCB8, H4C5, EFHB, CLK3, ADGRD1, POLR3G, ZNF670-ZNF695, UROD, RAB8A, STAR, MIR638, FXYD2,
HJURP, ACHE, PSMD9, RNASE4, CDCA4, EXO1, RBBP4, CERS4, OPHN1, HLTF, SLC6A19, SLC38A8, NBN, METTL13, FKBP8, ZDHHC6, MIR3193, CHD9, AQP10, FOXO3, SUSD1, PITPNA, PSMD3, H2AZ2, CYP27B1,
MIR4766, HSP90AA1, H4C8, FAM32A, KLHDC8B, HOXB2, BST2, ZNF202, STAU2, C5AR2, ZSCAN31, CACNA2D4, TCFL5, MAN2A2, MAPDA, MIR17HG, COMMD7, ATG12, PDRG1, PTPN4, TIMM17B, PRR19, ALKBH7, PRPSAP1, PGC,
SP5, LENEP, HILPDA, HSPB2, TMEM72, PPARD, EZR, MIR200C, CHPF2, HTRA2, RASSF3, MIR663B, DCAF7, CREB3L3, S100A11, TRIM58, ELMOD2, RCSD1, HMBS, CNKSR1, NR0B2, CACYBP, NUDT9, PPOX, ATG4C,
DAPK2, CAPN1, ATP6V1F, DHCR24, MDH1, LRRC61, ACTR1B, INO80, SPDEF, ZNF425, LCNL1, AMOTL1, AP3S1, MIR4519, VPS11, PTGDR2, KMT2A, STEAP3, CA1, SPN, UBASH3A, ACAD10, CDK17, PCGF1, EPS15,
CITED4, AGBL5, SH2B3, UBE2F, VTI1A, MIRLET7BHG, MORC3, GTF2IRD2B, BRWD1, TOR1B, CBFA2T3, MNMIP1, CELF3, PRRC1, HPD, ZBED1, RHBDD1, TRIB1, FBL, SYNRG, OBSL1, RHOH, BRD3, MIR92A1, RFWD3,
TYK2, KSR1, STK11, TNFAIP8, LCMT2, ASH2L, RAC2, CTSH, ZNF398, ATM, NCKIPSD, CRKL, DAP, PFKFB4, SGPL1, ARGFXP2, MFSD2B, SUV39H1, CYB5D1, MIR4420, CTDSP1, ZNF718, HPN, PTMS, DLD,
GPRC5A, MIR192, CSK, AIF1L, LINC00482, PKM, MYORG, VPS37A, DGKD, LYZL6, TLE2, SAE1, SNORD60, YDJC, XXYLT1, ZSCAN22, FPR3, LPCAT3, MIR3662, OR51B5, GP1BB, CD33, ANXA4, RBM39, LRTM1,
MST1P2, EMC6, COX11, SPINK4, BSG, MIR3648-1, AAGAB, ABHD5, CLCN5, POLDIP3, SYCN, OR2AE1, CANX, H2AC8, ANKRD45, ARRDC2, TSNAX, MIR663A, ZBED5, TCP11L2, ZNF292, GNAQ, STAT6, TXN2, CASS4,
RTKN, CYP3A5, MDN1, EPAS1, ATP6V0A2, ICAM4, POLR2G, OIP5-AS1, STXBP6, DNAJC30, TIMM10, PPIL3, ZNF253, DDX1, HBD, LIG3, MRI1, KMT2E, PCIF1, EBP, CFAP97, OSGEP, RSRC1, PDZD8, CTCFL,
SPI1, STOML1, ADCK1, FIS1, LATS1, ZNF595, NCLN, SLC40A1, SNORD15B, DDX41, SCRT1, GSTA4, UTP25, RIPOR3, TSPOAP1, BCR, UBXN10, MIR4736, MBOAT7, THOC1, ZNF526, MIR4706, GLB1, CD52, CEBPE,
ST6GAL1, SNORD35B, PSAP, ZNF669, TF, RNU4ATAC, PLK3, AKR1C1, TATDN3, ADAT1, SLC39A3, MIR150, MRPL34, SLC1A5, CLPB, SMARCA5, SLC36A1, HHEX, CEP68, FCHSD2, MIR3918, VIPR2, CSF3, QPRT, DLGAP1-AS1,
NT5C2, SLC25A37, AIDA, ORAI3, TMC8, MAPKAPK3, RPTOR, WDPCP, FOXO4, GMPPA, DHRS12, PDCL3, CPXM1, AMZ2P1, SNAI3, MYNN, SPRR2A, HMX3, SHISA7, DRC8, ADARB1, RABEP2, WRN, DCTN1, WEE1,
GADD45G, DHRS7B, HEXIM1, MRPL27, NDUFB7, SLC35D1, SDF2L1, EGR1, H1-0, LRRC71, RP1L1, NAA38, TUBA1B, WDR20, SAMSN1, CS, SSH1, SRP54, MIR759, EHF, MIR4441, MALAT1, M6PR, HSF1, PHKB,
GP6, BRAP, ITFG1, MIR4256, ALOX12, CHM, ELOVL5, AQP8, PALS1, MIR202, PTPN7, IL18RAP, RNF213, WBP4, PCBP1, KEL, NPAT, KLF1, CMAS, DHX9, MAN1A1, PDGFB, ARHGAP12, H4C9, ATPSCKMT,
SH3GLB2, CXCL2, KMT5C, ABCF2, GYPE, RAB42, TRAPPC9, UCA1, BUD23, PLXNB3, TMEM14B, SPMIP8, NFE2L2, MIR18A, DNAJC9, SLC7A5, UCP2, HTR4, MIR4729, SPHK2, GSE1, CPOX, EZH1, VPS13C, ATP8A2,
OR51T1, ABCC5, HDAC6, UTP3, SPECC1, RBM15, SARAF, TNPO2, GMPR, CHIC2, MIR17, FAM3C, THRAP3, CRYAB, USP32, SLC18A2, CST6, NT5M, CD2AP, ZNF252P, LINC01446, SSX2IP, ZNF219, AQP1, SLC39A8,
AMDHD2, KMT2E-AS1, MRGPRE, MIR182, PLAAT5, ITGA2B, MIR335, PURG, KRT10-AS1, LINC00339, FTH1, UBE2F-SCLY, CCT5, ZNF414, DCTN5, LYL1, KLC2, CTDSPL2, CARHSP1, RHOT1, UBALD2, BLVRB, WNT3, PNPLA8, NUCB2,
TSEN34, FECH, ITSN1, TNFSF12-TNFSF13, MYBPHL, MAGI3, EGFL7, EPSTI1, RANBP9, NPL, HES1, PALM3, MIR1234, SLC45A3, KRT19, MIR142, MRPS26, RHAG, ATP5IF1, HEMGN, MBNL1-AS1, B3GNT8, MIR1205, SLC4A1, MIR4472-2,
H2AC15, SPRY4, CALM2, EPHX2, RBM27, LNPK, ASIC4, ZNF792, TRAF4, SLC14A1, CAST, ZNF613, EPHB4, ARF4, H4C4, PPA1, PCED1B, RAB21, ISYNA1, CERS2, SLC50A1, SMAD5-AS1, RIC1, AGAP3, ABHD8,
POLM, MIR4690, APEX1, ARL4A, RBM45, SNAP23, PLPPR2, UBA3, PITHD1, CRYZL1, FLCN, ZSCAN30, UGGT1, TMEM233, OAT, ZNF778, ZNF688, CD8A, METTL23, CRIP1, ZFPM1, VAPB, GADD45A, ABCF3, TMEM87B,
BTG2, LAPTM4A, ANPEP, ZNF276, PSMC4, PLAAT4, KIRREL2, TSSK3, ZC3H15, PIKFYVE, ZNF322, MIF4GD, AIM2, ALKBH8, SLC45A4, RFT1, RNF145, COX7A2L, CA14, SIPA1, ITM2A, ZC3H12D, CIB1, ADAR, EPB41,
USF1, GFOD3P, USP22, GSTO1, VAT1, S100Z, NUDT3, ACVRL1, AP1M1, APOC1, CNOT7, DAAM1, PCGF5, H2BC8, HEPH, RPL18, STOM, ELOVL1, PRPF38B, ELOF1, SSR4P1, GFI1B, ARL6IP1, ZNF271P, AUP1,
ZNF83, TNFSF9, CLCN3, STXBP4, EPB42, SRP72, TGFB1I1, NEAT1, NIF3L1, CYTH1, TAX1BP3, FKBPL, IVNS1ABP, CMKLR1, GYPA, KLHL6, HNRNPL, KIFC3, FRG1, SLC75A1, TMEM205, CCDC180, GTPBP2, MBNL1, BCAT1,
RNF217, ZNF385A, RDH14, PTDSS2, FAM124B, SMAD5, KDM1A, HNMT, CPEB4, ZNF823, TRIM33, ID1, MELTF, POGK, TENT5C, MIR4666A, KIR3DL2, USP6NL, EPOR, NFATC2, CHPT1, UBXN11, CBLL1, COPZ1, ENO1,
GLG1, MIR196A1, PLEKHA4, MYO1C, POLR3B, MAD2L1BP, TBX1, INHA, EIF4E, SLC10A4, ARV1, CXXC5, SLC5A11, SNAR-F, PRXL2B, NSL1, LRIG2, YPEL4, EHBP1L1, FGD2, PKMYT1, RASGRP3, PAFAH1B3, PCBP1-AS1, DNAAF5,
MIR4252, USP9X, TNFRSF1B, ATF6, CEP85L, SLC30A6, B3GNT2, LINC01433, RFX1, RANBP2, SFRP5, TMEM106B, IQGAP2, AGER, ACTR3C, EFNA3, HINT1, SDCBP, SEC14L4, TMEM64, HYI, ATG4D, YIF1B, MICALL2, TMPPE,
TNFRSF19, UNC13D, DHRSX, FCER2, RMDN1, HMGB2, EXOG, KRT3, ST6GALNAC4, TNFSF12, WNK4, PPP1R16B, CDCA8, MS4A3, TNFAIP3, JMJD6, INSIG1, MIR223, SACK1A, EME1, PKHD1L1, TTC13, PNMT, AHSA1, TUT1,
TRIM6-TRIM34, GATA1, CLN8, TMEM131L, CCDC159, SYF2, NIPSNAP1, LINC00273, CPQ, PRG2, ELOVL6, GAB3, PPP1R15A, TMEM9, CCND2, PAFAH2, C2CD2L, CMPK2, DCTN6, LSM11, MYL12A, PRKAR1B, CDKL1, SMG7-AS1, SND1,
PTPN6, MYH10, TSPAN32, HES5, DNAJB2, LPIN1, ZC3H14, P2RX6, GATA6, RILP, TBX19, ZNF451, GPN2, FDFT1, HMCN1, FAM131A, IBA57, PTGR2, SPRR2B, RNU12, GDF2, BROX, UBXN8, CAV2, CD58,
MYO18A, STK40, REST, CCM2, MIR4469, MIR141, LRBA, RHCE, CCRL2, PRKAB1, HERC1, PACRGL, ANG, PIK3CA, CAT, GPR85, OR52A5, ZNF850, WDR74, MYEOV, TMEM183A, ACP2, TFR2
